Relations of Homo sapiens TRAM1 in MSigDB transcription factor motif sets, through Pathway Commons

TRAM1 has its expression controlled by POU6F1; REPIN1; TCF3; TFAP4.